Organism: Homo sapiens
Source: Harmonizome dataset GO Biological Process Annotations 2025
Set type: biological process
Association: gene-biological process associations from curated gene annotations
Measurement: association by literature curation

Genes (127):
- MTLN (mitoregulin)
- MMP1 (matrix metallopeptidase 1)
- GBA1 (glucosylceramidase beta 1)
- OSBPL2 (oxysterol binding protein like 2)
- GAK (cyclin G associated kinase)
- CDC42 (cell division cycle 42)
- RHOC (ras homolog family member C)
- BAX (BCL2 associated X, apoptosis regulator)
- STX1B (syntaxin 1B)
- VPS11 (VPS11 core subunit of CORVET and HOPS complexes)
- VPS39 (VPS39 subunit of HOPS complex)
- TFRC (transferrin receptor)
- ANKRA2 (ankyrin repeat family A member 2)
- FARP2 (FERM, ARH/RhoGEF and pleckstrin domain protein 2)
- NRG1 (neuregulin 1)
- TFIP11 (tuftelin interacting protein 11)
- RNASE3 (ribonuclease A family member 3)
- FBLIM1 (filamin binding LIM protein 1)
- IFT54 (intraflagellar transport 54)
- MAPK15 (mitogen-activated protein kinase 15)
- RIOK3 (RIO kinase 3)
- ABCA1 (ATP binding cassette subfamily A member 1)
- AIDA (axin interactor, dorsalization associated)
- TMC8 (transmembrane channel like 8)
- IAPP (islet amyloid polypeptide)
- SRC (SRC proto-oncogene, non-receptor tyrosine kinase)
- FNIP2 (folliculin interacting protein 2)
- OPRD1 (opioid receptor delta 1)
- TAL1 (TAL bHLH transcription factor 1, erythroid differentiation factor)
- BCL2L11 (BCL2 like 11)
- SLF2 (SMC5/6 complex localization factor 2)
- PREB (prolactin regulatory element binding)
- VEGFA (vascular endothelial growth factor A)
- KIF9 (kinesin family member 9)
- HCFC1 (host cell factor C1)
- SLF1 (SMC5/6 complex localization factor 1)
- HSPA5 (heat shock protein family A (Hsp70) member 5)
- SLC48A1 (solute carrier family 48 member 1)
- DNAJC6 (DnaJ heat shock protein family (Hsp40) member C6)
- DDX3X (DEAD-box helicase 3 X-linked)
- STXBP1 (syntaxin binding protein 1)
- SORL1 (sortilin related receptor 1)
- NOP53 (NOP53 ribosome biogenesis factor)
- BIK (BCL2 interacting killer)
- SH3GLB1 (SH3 domain containing GRB2 like, endophilin B1)
- PTPN11 (protein tyrosine phosphatase non-receptor type 11)
- VPS16 (VPS16 core subunit of CORVET and HOPS complexes)
- BBS10 (Bardet-Biedl syndrome 10)
- TANK (TRAF family member associated NFKB activator)
- SAR1A (secretion associated Ras related GTPase 1A)
- SEPTIN8 (septin 8)
- GFAP (glial fibrillary acidic protein)
- TIRAP (TIR domain containing adaptor protein)
- VPS8 (VPS8 subunit of CORVET complex)
- CDC42EP2 (CDC42 effector protein 2)
- NAPB (NSF attachment protein beta)
- SEC16A (SEC16 homolog A, endoplasmic reticulum export factor)
- INSM1 (INSM transcriptional repressor 1)
- HSF1 (heat shock transcription factor 1)
- CLEC7A (C-type lectin domain containing 7A)
- SVIP (small VCP interacting protein)
- SOST (sclerostin)
- TRABD2B (TraB domain containing 2B)
- CD36 (CD36 molecule (CD36 blood group))
- HSP90AA1 (heat shock protein 90 alpha family class A member 1)
- GSN (gelsolin)
- LAMP2 (lysosome associated membrane protein 2)
- UBLCP1 (ubiquitin like domain containing CTD phosphatase 1)
- PYDC5 (pyrin domain containing 5)
- HCK (HCK proto-oncogene, Src family tyrosine kinase)
- RACK1 (receptor for activated C kinase 1)
- BID (BH3 interacting domain death agonist)
- NCLN (nicalin)
- VPS33A (VPS33A core subunit of CORVET and HOPS complexes)
- IFNG (interferon gamma)
- AJUBA (ajuba LIM protein)
- DAB2IP (DAB2 interacting protein)
- KCNK13 (potassium two pore domain channel subfamily K member 13)
- ULK1 (unc-51 like autophagy activating kinase 1)
- HSPA8 (heat shock protein family A (Hsp70) member 8)
- ISL1 (ISL LIM homeobox 1)
- HJURP (Holliday junction recognition protein)
- SELENOP (selenoprotein P)
- PINK1 (PTEN induced kinase 1)
- PARK7 (Parkinsonism associated deglycase)
- PRKCZ (protein kinase C zeta)
- HRK (harakiri, BCL2 interacting protein)
- PEX5 (peroxisomal biogenesis factor 5)
- GNL3L (G protein nucleolar 3 like)
- SYK (spleen associated tyrosine kinase)
- BBC3 (BCL2 binding component 3)
- TPPP (tubulin polymerization promoting protein)
- EIF2AK2 (eukaryotic translation initiation factor 2 alpha kinase 2)
- HDAC6 (histone deacetylase 6)
- CDH5 (cadherin 5)
- RALB (RAS like proto-oncogene B)
- MMP3 (matrix metallopeptidase 3)
- TGFB1 (transforming growth factor beta 1)
- IRGM (immunity related GTPase M)
- TGFBRAP1 (transforming growth factor beta receptor associated protein 1)
- RPS3 (ribosomal protein S3)
- MPP7 (MAGUK p55 scaffold protein 7)
- VPS41 (VPS41 subunit of HOPS complex)
- TNF (tumor necrosis factor)
- FNIP1 (folliculin interacting protein 1)
- GSK3B (glycogen synthase kinase 3 beta)
- WARS1 (tryptophanyl-tRNA synthetase 1)
- APOE (apolipoprotein E)
- BRK1 (BRICK1 subunit of SCAR/WAVE actin nucleating complex)
- SUMO1 (small ubiquitin like modifier 1)
- BAK1 (BCL2 antagonist/killer 1)
- LCMT1 (leucine carboxyl methyltransferase 1)
- VPS18 (VPS18 core subunit of CORVET and HOPS complexes)
- CRYAB (crystallin alpha B)
- RB1 (RB transcriptional corepressor 1)
- CLU (clusterin)
- SAR1B (secretion associated Ras related GTPase 1B)
- ICE1 (interactor of little elongation complex ELL subunit 1)
- VCP (valosin containing protein)
- BMF (Bcl2 modifying factor)
- TRABD2A (TraB domain containing 2A)
- FAF1 (Fas associated factor 1)
- LGALS3 (galectin 3)
- LATS1 (large tumor suppressor kinase 1)
- SPIDR (scaffold protein involved in DNA repair)
- NAPSA (napsin A aspartic peptidase)
- EP300 (EP300 lysine acetyltransferase)

Set: regulation of protein-containing complex assembly
Link: http://amigo.geneontology.org/amigo/term/GO:0043254
